Gene list: limonene
Species: Homo sapiens
Database: Harmonizome dataset CTD Gene-Chemical Interactions
Link: http://ctdbase.org/detail.go?type=chem&acc=C008281
Set type: chemical
Association: gene-chemical associations by manual literature curation
Measurement: association by literature curation

Genes (10):
TP53, NPY, MYC, BCL2, CYP3A4, GSTM1, VIP, JUN, ALB, HRAS
